increased flocculation in stationary phase
Schizosaccharomyces pombe, PomBase single-locus phenotype annotations

A cell population phenotype that reflects increased occurrence of flocculation when the population is in stationary phase. Flocculation is the non-sexual aggregation of single cells.

Identifier: FYPO:0004153
Parent terms: is a increased flocculation

Genes whose perturbation gives this phenotype (7):
- cbf11 (DNA-binding transcription factor, CBF1/Su(H)/LAG-1 family Cbf11): cbf11delta (deletion, cell growth assay) PMID:23236291
- yox1 (MBF complex corepressor Yox1): yox1delta (deletion, cell growth assay) PMID:23236291
- mtf2 (translation protein): mtf2::kanMX6 (disruption, Not assayed or wild type, cell growth assay) PMID:29458562
- plr1 (pyridoxal reductase Plr1): plr1delta (deletion, cell growth assay) PMID:15047724
- sre2 (membrane-tethered transcription factor): sre2delta (deletion, cell growth assay) PMID:23236291
- mpa1 (protein Mpa1): mpa1delta (deletion, Other) PMID:28334955
- ppr10 (protein Ppr10): ppr10deltaPPR (partial_amino_acid_deletion, Not assayed or wild type, Other) PMID:28334955
